Microglial Cell Cerebral Cortex Mouse
Mus musculus, Enrichr library CellMarker 2024

Set type: marker genes of a cell type
Resource: http://bio-bigdata.hrbmu.edu.cn/CellMarker/

Genes (9):
C1qb C1qc Cd81 Hexb Lgmn Olfml3 P2ry12 Sparc Tmem119
